Compounds and their targets, Probes & Drugs
Organism: Homo sapiens

PD218197: ADRB2 (biochemical pActivity 5.9)
PD217921: ADRB2 (biochemical pActivity 5.96)
PMID7473541C11: ADRB2 (biochemical pActivity 6.1); FDFT1 (inhibitor; biochemical pActivity 5.85)
COLTEROL: ADRB2 (biochemical pActivity 6.2)
Norpropranolol (hydrochloride): ADRB2 (biochemical pActivity 6.3); NR2E1 (cellular pActivity 4.54)
PD133041: ADRB2 (biochemical pActivity 6.32; cellular pActivity 8.39); ADRB1 (biochemical pActivity 4.66)
(R,R)-(-)-fenoterol: ADRB2 (biochemical pActivity 6.46; cellular pActivity 8.96); ADRB1 (biochemical pActivity 4.83)
RU-42173: ADRB2 (biochemical pActivity 6.49; cellular pActivity 6.1); OPRM1 (biochemical pActivity 4.96)
Cc-25,(+/-): ADRB2 (biochemical pActivity 6.74)
(S)-METOPROLOL: ADRB2 (biochemical pActivity 7.02)
ML342: ADRB2 (biochemical pActivity 7.22); HSD17B10 (biochemical pActivity 4.5); KDM4E (biochemical pActivity 4.55)
Clenproperol: ADRB2 (biochemical pActivity 7.24)
PRONETALOL: ADRB2 (biochemical pActivity 7.36); ADRB1 (antagonist; biochemical pActivity 6.44; drug target); ADRB3 (biochemical pActivity 5.89)
TMQ, S-(-): ADRB2 (biochemical pActivity 7.54); ADRB1 (biochemical pActivity 7.98); DHFR (biochemical pActivity 8.59)
BI-167107: ADRB2 (biochemical pActivity 7.57)
PD090747: ADRB2 (biochemical pActivity 7.63)
TOLIPROLOL: ADRB2 (biochemical pActivity 7.65)
TIMOLOL MALEATE: ADRB2 (biochemical pActivity 7.86)
FALINTOLOL: ADRB2 (biochemical pActivity 7.9)
FALINTOLOL: ADRB2 (biochemical pActivity 7.9)
GS-5759: ADRB2 (biochemical pActivity 7.96); PDE4B (biochemical pActivity 8.3)
TMQ, (+/-)-8-Fluoro: ADRB2 (biochemical pActivity 7.99); ADRB1 (biochemical pActivity 7.17)
CYCLOPENTYLBUTANEPHARINE: ADRB2 (biochemical pActivity 8.0)
TD-5471: ADRB2 (biochemical pActivity 8.2; cellular pActivity 9.65); ADRB3 (cellular pActivity 7.9); ADRB1 (cellular pActivity 8.1)
PD133039: ADRB2 (biochemical pActivity 8.4; cellular pActivity 7.88)
TMQ, 5-Fluoro: ADRB2 (biochemical pActivity 8.54)
PD044965: ADRB2 (biochemical pActivity 8.62)
Hydroxybenzylpindolol,(+/-): ADRB2 (biochemical pActivity 9.3)
PROCINOLOL: ADRB2 (biochemical pActivity 9.41)
PD090745: ADRB2 (biochemical pActivity 9.52)
timolol: ADRB2 (biochemical pActivity 9.68); ADRB3 (biochemical pActivity 6.8); ADRB1 (biochemical pActivity 8.27)
GNF-Pf-1694: ADRB2 (biochemical pActivity 9.84)
BERLAFENONE: ADRB2 (cellular pActivity 10.46)
PD133048: ADRB2 (cellular pActivity 4.83)
PD133050: ADRB2 (cellular pActivity 4.92)
L-748,337: ADRB2 (cellular pActivity 5.0); ADRB1 (cellular pActivity 6.42); ADRB3 (partial agonist, antagonist; biochemical pActivity 8.6; cellular pActivity 8.17)
PD133049: ADRB2 (cellular pActivity 5.03)
β2AR-IN-15: ADRB2 (cellular pActivity 5.27)
AS408: ADRB2 (cellular pActivity 5.28)
(+)-HIGENAMINE: ADRB2 (cellular pActivity 5.35)
